Organism: Mus musculus
Source: miEAA, GO Annotations indirect mature

microRNAs (27):
- mmu-miR-344e-3p
- mmu-miR-3061-3p
- mmu-miR-124-5p
- mmu-miR-126a-5p
- mmu-miR-3473c
- mmu-miR-343
- mmu-miR-124-3p
- mmu-miR-145a-5p
- mmu-miR-1948-3p
- mmu-miR-17-5p
- mmu-miR-375-3p
- mmu-miR-410-3p
- mmu-miR-669a-3p
- mmu-miR-1191a
- mmu-miR-694
- mmu-miR-210-3p
- mmu-miR-92a-3p
- mmu-miR-425-5p
- mmu-miR-202-3p
- mmu-miR-202-5p
- mmu-miR-20a-5p
- mmu-miR-344d-3p
- mmu-miR-669a-3-3p
- mmu-miR-1912-3p
- mmu-miR-712-5p
- mmu-miR-203-3p
- mmu-miR-669o-3p

microRNA set: prostate gland development (GO:0030850)
